Organism: Bos taurus
Source: Gene Ontology annotations
Aspect: biological process
Further genes annotated only to more specific terms: 447
Evidence codes: IBA biological aspect of ancestor; IEA electronic annotation; ISS sequence or structural similarity

Genes annotated directly (5):
- MYOG (myogenin): involved in, ISS; IEA
- GADD45B (growth arrest and DNA damage inducible beta): involved in, IEA; IBA
- GADD45G (growth arrest and DNA damage inducible gamma): involved in, IEA; IBA
- BAP1 (BRCA1 associated deubiquitinase 1): involved in, ISS; IEA
- GADD45A (growth arrest and DNA damage inducible alpha): involved in, IEA; IBA

Genes annotated directly: involved in, IEA; ISS (5):
IRF1 LEP WDR12 PCLAF STAT3

Genes annotated directly: involved in, IEA (100):
A0ABI0P3N8, ABL1, ACTB, ACTL6A, ACTR5, ADARB1, BOP1, CABLES1, CABLES2, CDK11, CDK12, CDK13, CDK14, CDK15, CDK16, CDK17, CDK18, CDK19, CDK2, CDK20, CDK3, CDK6, CDK7, CDK8, CDK9,
CDKL1, CDKL2, CDKL3, CDKL4, CDKL5, CDKN1A, CDKN1B, CDKN1C, CDKN2A, CDKN2C, DOT1L, DTL, FAP, FIGNL1, FOXE3, FZD9, G3MX00, GAS1, GPER1, ING3, ING4, INHA, INO80B, INO80C, INO80E,
JADE1, KAT14, KAT2A, KAT2B, KAT5, MBIP, MBTD1, MCRS1, MDM2, MDM4, MOK, MRGBP, MX2, NF2, NOP53, PES1, PGCKA1, POU4F1, PPM1G, PRKACA, PTEN, PTPRC, PUM1, RAB11FIP4, RB1,
RBL1, RBL2, RGCC, RUVBL1, RUVBL2, SIRT2, TADA2A, TADA3, TARDBP, TFDP1, TFDP2, TFPT, TRNP1, UCHL5, UHMK1, UHRF2, USP16, VPS72, VRK3, YEATS2, YEATS4, YY1, ZBTB49, ZNF703, ZZZ3

Genes annotated directly: involved in, ISS (7):
- PHACTR4 (phosphatase and actin regulator 4)
- NUPR2 (nuclear protein 2, transcriptional regulator)
- CCNF (cyclin F)
- RNF112 (ring finger protein 112)
- HSP90AB1 (heat shock protein 90 alpha family class B member 1)
- INSM1 (INSM transcriptional repressor 1)
- RACK1 (receptor for activated C kinase 1)

Genes annotated directly: involved in, IBA (8):
BIRC7, COPS5, CSNK2A1, FYRD1, JUN, JUNB, JUND, LIN9

Complexes and other annotated entities (1):
- sRNA (ENSBTAG00000051968.1): involved in, IEA

GO term: regulation of cell cycle
Any process that modulates the rate or extent of progression through the cell cycle.
Identifier: GO:0051726
Synonyms: cell cycle modulation; cell cycle regulation; control of cell cycle progression; modulation of cell cycle progression; regulation of cell cycle progression; regulation of progression through cell cycle
Parent terms: is a regulation of cellular process
Regulates: regulates cell cycle
Child terms with annotated genes: regulation of mitotic cell cycle (240); regulation of cell cycle process (390); negative regulation of cell cycle (190); positive regulation of cell cycle (165); regulation of meiotic cell cycle (30)
